# S-adenosylmethionine-dependent methyltransferase activity (GO:0008757)

Organism: Drosophila melanogaster
Source: FlyEnrichr library GO Molecular Function 2018
Set type: genes annotated to a Gene Ontology molecular function

Genes (21):
CG10909 CG10947 CG11474 CG11475 CG11596 CG12822 CG17219 CG18596 CG2921 CG34195 CG3793 CG4161 Dph5 Fib jhamt Mettl2 Mettl4 Mt2 Pcmt Smyd5 SmydA-8
